# nuclear envelope lumen

Organism: Sus scrofa
Source: Gene Ontology annotations
Aspect: cellular component
Evidence codes: IEA electronic annotation

The region between the two lipid bilayers of the nuclear envelope; 20-40 nm wide.

Genes annotated directly (1):
- CD2AP (CD2 associated protein): is active in, IEA

Genes annotated directly: located in, IEA (6):
A0A4X1T5V1 ALOX5 APP CACYBP IGF2R TUBB

Identifier: GO:0005641
Synonyms: nuclear intermembrane space; perinuclear space
Parent terms: is a organelle envelope lumen; part of nuclear envelope
